Organism: Homo sapiens
Source: Harmonizome dataset GO Molecular Function Annotations 2025
Set type: molecular function
Association: gene-molecular function associations from curated gene annotations
Measurement: association by literature curation

Genes (51):
- DDR1 (discoidin domain receptor tyrosine kinase 1)
- FGFR4 (fibroblast growth factor receptor 4)
- SLTM (SAFB like transcription modulator)
- KIT (KIT proto-oncogene, receptor tyrosine kinase)
- INSRR (insulin receptor related receptor)
- LTK (leukocyte receptor tyrosine kinase)
- EPHA5 (EPH receptor A5)
- EPHB6 (EPH receptor B6)
- DDR2 (discoidin domain receptor tyrosine kinase 2)
- ERBB2 (erb-b2 receptor tyrosine kinase 2)
- EPHA1 (EPH receptor A1)
- NRP1 (neuropilin 1)
- EPHA8 (EPH receptor A8)
- RYK (receptor like tyrosine kinase)
- PDGFRA (platelet derived growth factor receptor alpha)
- IGF2R (insulin like growth factor 2 receptor)
- RORA (RAR related orphan receptor A)
- NRP2 (neuropilin 2)
- TEK (TEK receptor tyrosine kinase)
- TIE1 (tyrosine kinase with immunoglobulin like and EGF like domains 1)
- EPHA2 (EPH receptor A2)
- RET (ret proto-oncogene)
- FLT1 (fms related receptor tyrosine kinase 1)
- FGFR3 (fibroblast growth factor receptor 3)
- CSF1R (colony stimulating factor 1 receptor)
- FGFRL1 (fibroblast growth factor receptor like 1)
- ROS1 (ROS proto-oncogene 1, receptor tyrosine kinase)
- CRIM1 (cysteine rich transmembrane BMP regulator 1)
- FGFR1 (fibroblast growth factor receptor 1)
- NTRK2 (neurotrophic receptor tyrosine kinase 2)
- FLT3 (fms related receptor tyrosine kinase 3)
- TYRO3 (TYRO3 protein tyrosine kinase)
- MST1R (macrophage stimulating 1 receptor)
- FLT4 (fms related receptor tyrosine kinase 4)
- EPHA3 (EPH receptor A3)
- EPHB3 (EPH receptor B3)
- IGF1R (insulin like growth factor 1 receptor)
- KDR (kinase insert domain receptor)
- ERBB4 (erb-b2 receptor tyrosine kinase 4)
- INSR (insulin receptor)
- FGFR2 (fibroblast growth factor receptor 2)
- EPHB4 (EPH receptor B4)
- MERTK (MER proto-oncogene, tyrosine kinase)
- MUSK (muscle associated receptor tyrosine kinase)
- AXL (AXL receptor tyrosine kinase)
- EFEMP1 (EGF-like fibulin extracellular matrix protein 1)
- NTRK3 (neurotrophic receptor tyrosine kinase 3)
- EGFR (epidermal growth factor receptor)
- NTRK1 (neurotrophic receptor tyrosine kinase 1)
- PDGFRB (platelet derived growth factor receptor beta)
- ALK (ALK receptor tyrosine kinase)

Gene set: transmembrane receptor protein tyrosine kinase activity
Combining with a signal and transmitting the signal from one side of the membrane to the other to initiate a change in cell activity by catalysis of the reaction: ATP + a protein-L-tyrosine = ADP + a protein-L-tyrosine phosphate. (Gene Ontology, GO_0004714)
Link: http://amigo.geneontology.org/amigo/term/GO:0004714
